Organism: Caenorhabditis elegans
Source: WormEnrichr library GO Biological Process AutoRIF
Set type: genes linked to the term through PubMed papers that mention both

Genes (60):
aak-2, age-1, alr-1, apc-1, arrd-17, casy-1, che-3, daf-16, daf-2, dgk-1, dgk-3, die-1, egl-20, egl-30, egl-4, emb-27, eol-1, F46C5.9, flp-1, flp-18, fsn-1, gap-1, gap-2, gap-3, gck-2,
gcy-12, glr-1, goa-1, hsp-16.2, K07C5.2, let-60, lig-4, maco-1, mpk-1, msra-1, nlp-12, npr-9, ocr-2, odr-10, odr-7, osm-3, osm-9, pac-1, pde-2, rab-5, rab-7, rbg-3, sax-3, sir-2.1, slt-1,
snet-1, sod-3, tax-4, tax-6, tbx-43, ttx-3, tub-1, unc-40, unc-52, unc-6

Gene list: regulation of chemotaxis (GO:0050920)
